Tay Sachs disease
Homo sapiens, Enrichr library Rare Diseases GeneRIF ARCHS4 Predictions

Set type: genes associated with a disease
Resource: https://www.ncbi.nlm.nih.gov/gene/about-generif

Genes (200):
CCR1, GPR137B, TLR2, AMPD3, METRNL, ATG7, FUCA1, PLEKHM2, ACSL1, FKBP15, ATP6V0D1, LAMP1, FPR3, GSDME, FLVCR2, KCNJ5-AS1, OSCAR, SIGLEC9, VAC14, TYROBP, GM2A, CD68, ATP6V1B2, SLC36A1, TM4SF19,
PLAUR, NFKBIE, SLC15A3, PKD2L1, TNIP1, FAM20C, MYO9B, OGFRL1, NPC1, ABHD12, TPRA1, SQOR, CHIT1, KCNK13, TBXAS1, LGMN, CMKLR1, NEK6, FTL, CTSH, TLR4, FCGR2B, MS4A4A, HMOX1, FOLR2,
GSTO1, SLC2A6, LACC1, CREG1, PILRA, TM4SF19-DYNLT2B, SIRPA, CST3, HEXB, MSC, CAMK1, SIGLEC1, GBA1, LAPTM5, CD163, TREM2, IRF5, CCRL2, ENG, EMILIN2, GPNMB, LGALS9, NR1H3, CTSA, TNFRSF1B,
LIPA, PIK3AP1, TNFRSF14, GAS7, CTSB, USP12, TMEM127, C3AR1, FNIP2, SLAMF8, CYBB, LY96, TOM1, CD40, KCNAB2, ABR, FTH1, GPX1, TNS3, CD84, CD63, MFSD1, MAN2B1, CTSS, LILRB5,
DRAM1, NPC2, TPP1, NINJ1, STAB1, GNS, M6PR, DAB2, TNFSF12-TNFSF13, TOLLIP, CYP27A1, GRINA, ADAP2, PLEKHO1, KIAA0930, RAB7B, CTSL, EPB41L3, ARAP1, HCK, TRPM2, MMP9, SLC26A11, ANXA5, C5AR1,
TMEM51, ASAH1, CD14, LHFPL2, SLC49A3, ICAM1, EHD1, FERMT3, ATP13A3, TSPAN4, FCGRT, TBC1D2, LILRB4, PLA2G7, CD86, TRPV2, HK3, PI4K2A, ABCD1, MSR1, CSF1R, C1QC, CEBPB, NCF2, NAGLU,
SLC43A2, ARHGAP31, PSAP, NPL, SEMA6B, PLEKHO2, SPI1, CYP1B1, PLD3, RNASE1, C1QA, FCER1G, CHST11, GRN, ACP5, NCEH1, DCSTAMP, RP11-295K3.1, UNC93B1, MGAT1, APOE, RAPGEF1, AHRR, LACTB, NCKAP1L,
RAB20, SQSTM1, IFI30, SPHK1, CAPG, VSIG4, CTSZ, SLC43A3, HS3ST2, KMO, SCPEP1, GAA, CTSD, IFNGR2, IGF2R, CH507-9B2.1, MMP19, ACP2, CCR5, SRXN1, SLC37A2, RASSF4, PIK3R5, CD4, GPR84
